Organism: Saccharomyces cerevisiae
Source: YeastCyc, ConsensusPathDB

Genes (1):
- ERG7 (lanosterol synthase ERG7)

Pathway: lanosterol biosynthesis
